LAMB3
Homo sapiens, miEAA, miRTarBase mature

microRNAs (3):
hsa-miR-124-3p, hsa-miR-218-5p, hsa-miR-16-5p
